HP_FEW_CAFE_AU_LAIT_SPOTS
Homo sapiens, MSigDB 2026.2.Hs, Human Phenotype Ontology

Few cafe-au-lait spots. The presence of two to five cafe-au-lait macules. [https://orcid.org/0000-0003-1773-4011]

Exact source: HP:0007429

Members (12):
- MAP2K2 (mitogen-activated protein kinase kinase 2)
- BRAF (B-Raf proto-oncogene, serine/threonine kinase)
- RFX7 (regulatory factor X7)
- SET (SET nuclear proto-oncogene)
- CDK4 (cyclin dependent kinase 4)
- KRAS (KRas proto-oncogene, GTPase)
- TRIP13 (thyroid hormone receptor interactor 13)
- GNB2 (G protein subunit beta 2)
- RBBP8 (RB binding protein 8, endonuclease)
- NF1 (neurofibromin 1)
- NDC1 (NDC1 transmembrane nucleoporin)
- MAP2K1 (mitogen-activated protein kinase kinase 1)
